Organism: Mus musculus
Source: miEAA, MNDR mature

microRNAs (1):
mmu-miR-199a-5p

microRNA set: Neoplasms, Glandular and Epithelial
